glucosaminyl-phosphatidylinositol O-acyltransferase activity
Canis lupus familiaris, Gene Ontology annotations

Catalysis of the reaction: 6-(alpha-D-glucosaminyl)-1-(1,2-diacyl-sn-glycero-3-phospho)-1D-myo-inositol + fatty acyl-CoA = 2-acyl-6-(alpha-D-glucosaminyl)-1-(1,2-diacyl-sn-glycero-3-phospho)-1D-myo-inositol + CoA.

Identifier: GO:0032216
Synonyms: glucosaminyl-phosphotidylinositol O-acyltransferase activity
Parent terms: is a acyltransferase activity, transferring groups other than amino-acyl groups
Aspect: molecular function
Evidence codes: IBA biological aspect of ancestor; IEA electronic annotation

Genes annotated directly (1):
- PIGW (phosphatidylinositol glycan anchor biosynthesis class W): enables, IBA; IEA
